Organism: Saccharomyces cerevisiae S288C
Source: Gene Ontology annotations
Aspect: molecular function
Evidence codes: IBA biological aspect of ancestor; IEA electronic annotation

Genes annotated directly (2):
- SAP1 (putative AAA family ATPase SAP1): enables, IEA; IBA
- YTA6 (putative AAA family ATPase YTA6): enables, IEA; IBA

GO term: microtubule severing ATPase activity
Catalysis of the reaction: ATP + H2O = ADP + phosphate. Catalysis of the severing of a microtubule at a specific spot along its length, coupled to the hydrolysis of ATP.
Identifier: GO:0008568
Synonyms: ATP phosphohydrolase (tubulin-dimerizing); microtubule-severing ATPase activity
Parent terms: is a polypeptide conformation or assembly isomerase activity; is a catalytic activity, acting on a protein; is a ATP-dependent activity; is a microtubule destabilizing activity
